Organism: Homo sapiens
Source: DisGeNET, curated associations
Class: Disease or Syndrome

Associated genes (53):
- LOX (lysyl oxidase): score 0.70; CLINGEN, GENOMICS_ENGLAND, ORPHANET; 5 papers
- TGFB3 (transforming growth factor beta 3): score 0.70; CLINGEN, GENOMICS_ENGLAND, ORPHANET; 3 papers
- ACTA2 (actin alpha 2, smooth muscle): score 0.60; CLINGEN, GENOMICS_ENGLAND; 7 papers
- COL3A1 (collagen type III alpha 1 chain): score 0.60; CLINGEN, GENOMICS_ENGLAND; 10 papers
- FBN1 (fibrillin 1): score 0.60; CLINGEN, GENOMICS_ENGLAND; 6 papers
- FOXE3 (forkhead box E3): score 0.60; CLINGEN, GENOMICS_ENGLAND, ORPHANET; 1 papers
- SMAD3 (SMAD family member 3): score 0.60; CLINGEN, GENOMICS_ENGLAND; 5 papers
- MAT2A (methionine adenosyltransferase 2A): score 0.60; CLINGEN, GENOMICS_ENGLAND, ORPHANET; 1 papers
- MYH11 (myosin heavy chain 11): score 0.60; CLINGEN, GENOMICS_ENGLAND; 10 papers
- MYLK (myosin light chain kinase): score 0.60; CLINGEN, GENOMICS_ENGLAND; 6 papers
- NOTCH1 (notch receptor 1): score 0.60; CLINGEN, GENOMICS_ENGLAND; 4 papers
- PRKG1 (protein kinase cGMP-dependent 1): score 0.60; CLINGEN, GENOMICS_ENGLAND, ORPHANET; 3 papers
- TGFB2 (transforming growth factor beta 2): score 0.60; CLINGEN, GENOMICS_ENGLAND, ORPHANET; 3 papers
- TGFBR1 (transforming growth factor beta receptor 1): score 0.60; CLINGEN, GENOMICS_ENGLAND; 8 papers
- TGFBR2 (transforming growth factor beta receptor 2): score 0.60; CLINGEN, GENOMICS_ENGLAND; 14 papers
- MFAP5 (microfibril associated protein 5): score 0.60; CLINGEN, GENOMICS_ENGLAND, ORPHANET; 7 papers
- SLC2A10 (solute carrier family 2 member 10): score 0.60; CLINGEN, GENOMICS_ENGLAND; 2 papers
- BGN (biglycan): score 0.50; CLINGEN, GENOMICS_ENGLAND; 2 papers
- ELN (elastin): score 0.50; GENOMICS_ENGLAND, ORPHANET; 1 papers
- FBN2 (fibrillin 2): score 0.50; CLINGEN, GENOMICS_ENGLAND; 6 papers
- FLNA (filamin A): score 0.50; CLINGEN, GENOMICS_ENGLAND; 7 papers
- SMAD2 (SMAD family member 2): score 0.50; CLINGEN, GENOMICS_ENGLAND; 6 papers
- SMAD4 (SMAD family member 4): score 0.50; GENOMICS_ENGLAND, ORPHANET; 1 papers
- HCN4 (hyperpolarization activated cyclic nucleotide gated potassium channel 4): score 0.50; CLINGEN, GENOMICS_ENGLAND; 2 papers
- EFEMP2 (EGF-like fibulin extracellular matrix protein 2): score 0.50; CLINGEN, GENOMICS_ENGLAND; 8 papers
- COL1A1 (collagen type I alpha 1 chain): score 0.40; GENOMICS_ENGLAND; 0 papers
- COL5A1 (collagen type V alpha 1 chain): score 0.40; GENOMICS_ENGLAND; 0 papers
- COL5A2 (collagen type V alpha 2 chain): score 0.40; GENOMICS_ENGLAND; 0 papers
- ACVRL1 (activin A receptor like type 1): score 0.30; GENOMICS_ENGLAND; 0 papers
- JAG1 (jagged canonical Notch ligand 1): score 0.30; GENOMICS_ENGLAND; 0 papers
- CBS (cystathionine beta-synthase): score 0.30; GENOMICS_ENGLAND; 0 papers
- COL1A2 (collagen type I alpha 2 chain): score 0.30; GENOMICS_ENGLAND; 0 papers
- COL4A1 (collagen type IV alpha 1 chain): score 0.30; GENOMICS_ENGLAND; 0 papers
- COL4A5 (collagen type IV alpha 5 chain): score 0.30; GENOMICS_ENGLAND; 0 papers
- COL9A1 (collagen type IX alpha 1 chain): score 0.30; GENOMICS_ENGLAND; 0 papers
- COL9A2 (collagen type IX alpha 2 chain): score 0.30; GENOMICS_ENGLAND; 0 papers
- COL11A1 (collagen type XI alpha 1 chain): score 0.30; GENOMICS_ENGLAND; 0 papers
- VCAN (versican): score 0.30; GENOMICS_ENGLAND; 0 papers
- DBP (D-box binding PAR bZIP transcription factor): score 0.30; GENOMICS_ENGLAND; 0 papers
- ENG (endoglin): score 0.30; GENOMICS_ENGLAND; 0 papers
- SMAD6 (SMAD family member 6): score 0.30; GENOMICS_ENGLAND; 0 papers
- PKD1 (polycystin 1, transient receptor potential channel interacting): score 0.30; GENOMICS_ENGLAND; 0 papers
- PKD2 (polycystin 2, transient receptor potential cation channel): score 0.30; GENOMICS_ENGLAND; 0 papers
- PLOD1 (procollagen-lysine,2-oxoglutarate 5-dioxygenase 1): score 0.30; GENOMICS_ENGLAND; 0 papers
- SKI (SKI proto-oncogene): score 0.30; GENOMICS_ENGLAND; 0 papers
- PLOD3 (procollagen-lysine,2-oxoglutarate 5-dioxygenase 3): score 0.30; GENOMICS_ENGLAND; 0 papers
- MED12 (mediator complex subunit 12): score 0.30; GENOMICS_ENGLAND; 0 papers
- EMILIN1 (elastin microfibril interfacer 1): score 0.30; GENOMICS_ENGLAND; 0 papers
- B3GAT3 (beta-1,3-glucuronyltransferase 3): score 0.30; GENOMICS_ENGLAND; 0 papers
- UPF3B (UPF3B regulator of nonsense mediated mRNA decay): score 0.30; GENOMICS_ENGLAND; 0 papers
- COL18A1 (collagen type XVIII alpha 1 chain): score 0.30; GENOMICS_ENGLAND; 0 papers
- ADAMTS10 (ADAM metallopeptidase with thrombospondin type 1 motif 10): score 0.30; GENOMICS_ENGLAND; 0 papers
- GATA5 (GATA binding protein 5): score 0.30; GENOMICS_ENGLAND; 0 papers

Disease: Familial thoracic aortic aneurysm and aortic dissection
UMLS: C4707243
